GO term: trans-Golgi to periciliary membrane compartment transport
Species: Xenopus tropicalis
Database: Gene Ontology annotations
Description: The directed movement of substances from the trans-Golgi network to the periciliary membrane compartment, the specialized region of the plasma membrane surrounding the base of the cilium including the ciliary pocket, via vesicle-mediated transport.
Identifier: GO:0097712
Parent terms: is a Golgi to plasma membrane transport; part of cilium assembly
Aspect: biological process
Evidence codes: IBA biological aspect of ancestor

Genes annotated directly (1):
- cep19 (centrosomal protein 19kDa): involved in, IBA
